Transcription factor: ZBTB49 (zinc finger and BTB domain containing 49)
Species: Homo sapiens
Database: ChEA3 tissue library, pancreas
Content: genes co-expressed with the factor in samples of this tissue

Co-expressed genes (300):
TXNL4B, SENP1, ZKSCAN4, ZNF256, ZSCAN32, TAF5L, RPS6KB1, MOB1A, TENT2, LIN54, BUD13, C17orf67, SIAH2, NUP54, NT5M, CCDC134, NEIL3, CDYL, OBI1, DCLRE1B, OXNAD1, CSNK2A2, MRPS31P4, MAP2K5, NRF1,
PPWD1, TMLHE, NUP153, ZNF57, ZBTB14, SAP130, ZNF346, CDC14A, POLE3, ABRAXAS2, ZNF367, SAXO6, SKA3, KBTBD2, RMC1, CCT6A2P, VAMP7, GTF2E1, ZNF416, KBTBD8, C5orf22, RAD18, RIOK1, GID4, RBP7,
EED, POLE2, BCL2L2-PABPN1, TTC27, ARMC8, CORO1C, NLRP3, FAM76B, ABCC4, RP11-717K11.2, BRAP, AKIRIN2, TMEM40, MTPN, ZNF296, DCUN1D1, ERBIN, PSPC1, CTNNBL1, CHD1L, ZBTB2, SLBP, WDCP, RP11-474G23.1, HNRNPA1P16,
PARP16, KATNA1, AC093616.4, SMG1P2, RP11-50E11.2, ZNF14, TAF4B, ZBTB24, LSM12P1, ZNF343, RP11-611O2.3, LARP4, TTLL11, BATF3, E2F3, GPKOW, RP4-682C21.2, RPRD1B, LUC7L2, LANCL2, CRNKL1, AP4E1, RBL1, TMPPE, BARD1,
TBC1D31, QRICH1, NUP50, R3HDM1, RNF4, TBP, EIF2AK1, USP39, TPM3, MTRF1L, RGS10, TM6SF1, DNA2, OSBPL11, ROPN1L, RFX7, KRT8P46, BNIP2, POC5, VRK2, BZW1P2, DIMT1, MSANTD3, CASP3, C9orf40,
HCCS, UXS1, AC093642.5, MAPK14, NFXL1, ASB7, RNF169, ASAP1, ZNF625-ZNF20, SIN3A, MTRR, RP11-686D22.7, ALKBH8, AC004381.6, FANCL, STK4, PDCD10, EIF1AD, ZNF30, STX6, WDR44, AATF, CDK17, HBQ1, ZHX1-C8orf76,
PLAAT1, PRKCQ, WDR26, DPY19L1P2, PTGES3L-AARSD1, AC125232.1, KIF15, CPSF3, NHEJ1, ZNRF2P2, ABCB10, MAK16, TLK2, PLEKHA8P1, NAF1, NEDD1, RAB8A, CTC-487M23.8, MSL2, COTL1, ZBTB9, H3C10, KLF1, NFYB, CIDECP1,
AL022067.1, AKR1E2, GTF2A1, KLRA1P, ZSCAN16, PATL1, YY1AP1, HACL1, CDC42SE2, CHAMP1, SPMIP4, TEC, CWC22, RIPK1, HSPA14, RBM22, PFN1, ANKRD28, NAP1L1, USP12, VRK1, CYREN, RAB32, XK, SNAP29,
CTD-3138B18.4, SLF1, ZSWIM3, PTP4A2, RP2, C18ORF21, TAF5, NFE2, PTPN12, TRIP12, FECH, DDX59, ZCCHC17, PIK3CB, LRRC8B, BBOF1, PIP4K2A, DDX20, LGALS12, ZCCHC4, YTHDC2, ZNF438, ZNF280C, RAP1B, USP10,
TDRKH, RP11-673C5.1, HYAL3, CENPH, DHX35, NDRG3, STRN, CABLES2, HBM, HAUS6, RIOK3, MFAP1, ARL13B, VCF1, HBD, STX11, CNOT6, PMS2P7, S1PR5, PPP3R1, MIER1, TDP1, C10orf88, VCPIP1, LIN9,
AC013264.1, RMI1, RPA1, SPAST, TMEM170B, ARHGAP19, PALB2, AHSP, ATP8B4, ZNF184, C1orf162, PMS2P2, IFIT1B, POLR3C, PRMT3, RP11-446E24.4, SSH2, GAB3, FRMD3, SMAD1, ZFP69B, ZFP1, DCAF12, ZNF530, STAM,
RMDN1, PHOSPHO1, NOP14, AP1S2, AMMECR1L, RPL7AP11, AC004076.9, MASTL, LYAR, LGALSL, IK, RNY4P13, CA1, BANP, RAD51L3-RFFL, CFAP58, GMPR, ATG3, MTM1, MAD2L1BP, H2BC7, BMP2K, ANP32E, PAXIP1, LSM14A
